larval dopaminergic DL1 neuron
Drosophila melanogaster, Alliance of Genome Resources curated wild-type expression

Dopaminergic neuron whose cell body is located in the dorsolateral protocerebrum of the larval brain, lateral and posterior to the DM neurons and anterior to the DL2 cluster (Monastirioti, 1999). It is part of the CP2/3 paired primary lineage (Hartenstein et al., 2017). Some of these neurons are not yet mature upon hatching, so the number of dopaminergic cells in this cluster increases from around 6-8 per hemisphere in the first instar, reaching around 9 at later larval stages (Hartenstein et al., 2017). It persists into adulthood to become a PPL1 neuron (Hartenstein et al., 2017).

Identifier: FBbt:00110337
Synonyms: DL1 neuron; dorso-lateral neuron
Parent terms: is a supraesophageal ganglion neuron; is a anterior ectoderm derivative; is a larval interneuron; is a primary interneuron; is a larval dopaminergic neuron
Child terms with annotated genes: larval mushroom body dopaminergic neuron f1 (2); larval mushroom body dopaminergic neuron c1 (1)

Genes expressed here (1):
- ple (pale): (third instar larval stage, in situ reporter) PMID:24485457; (third instar larval stage, immunohistochemistry) PMID:26877086

Further genes annotated to more specific terms (1):
Vmat
